# TG(16:1(9Z)/18:1(11Z)/20:4(5Z,8Z,11Z,14Z))

Organism: Homo sapiens
Source: Harmonizome dataset HMDB Metabolites of Enzymes
Set type: metabolite
Association: protein-metabolite associations by manual literature curation
Measurement: association by literature curation

Genes (34):
APOA1, APOA4, APOA5, APOB, APOC3, APOE, CD36, CEL, CES1, CETP, CPT1A, CPT1B, CPT2, DGAT1, DGAT2, LIPA, LIPC, LIPE, LIPF, LIPG, LPL, MGLL, MOGAT1, MOGAT2, MOGAT3,
MTTP, P4HB, PLB1, PNLIP, PNLIPRP1, PNLIPRP2, PNPLA3, PNPLA4, SLC27A1

Link: http://www.hmdb.ca/metabolites/HMDB48622
